# prephenate dehydratase activity

Organism: Candida tropicalis MYA-3404
Source: Gene Ontology annotations
Aspect: molecular function
Evidence codes: IEA electronic annotation

Catalysis of the reaction: prephenate = phenylpyruvate + H2O + CO2.

Genes annotated directly (1):
- PHA2 (prephenate dehydratase): enables, IEA

Identifier: GO:0004664
Parent terms: is a hydro-lyase activity
